RAB33B
Homo sapiens, miEAA, miRTarBase mature

microRNAs (51):
- hsa-miR-100-5p
- hsa-miR-101-3p
- hsa-miR-1273h-5p
- hsa-miR-143-3p
- hsa-miR-149-3p
- hsa-miR-25-5p
- hsa-miR-30b-3p
- hsa-miR-3129-3p
- hsa-miR-3192-5p
- hsa-miR-3614-5p
- hsa-miR-3689a-3p
- hsa-miR-3689b-3p
- hsa-miR-3689c
- hsa-miR-377-5p
- hsa-miR-4252
- hsa-miR-4537
- hsa-miR-455-3p
- hsa-miR-4728-5p
- hsa-miR-4770
- hsa-miR-490-3p
- hsa-miR-548a-3p
- hsa-miR-548aa
- hsa-miR-548ac
- hsa-miR-548ap-3p
- hsa-miR-548ar-3p
- hsa-miR-548az-3p
- hsa-miR-548bb-3p
- hsa-miR-548d-3p
- hsa-miR-548e-3p
- hsa-miR-548f-3p
- hsa-miR-548h-3p
- hsa-miR-548t-3p
- hsa-miR-548z
- hsa-miR-5582-3p
- hsa-miR-5583-5p
- hsa-miR-582-5p
- hsa-miR-6086
- hsa-miR-6088
- hsa-miR-633
- hsa-miR-6500-3p
- hsa-miR-6504-3p
- hsa-miR-6516-5p
- hsa-miR-658
- hsa-miR-6779-5p
- hsa-miR-6780a-5p
- hsa-miR-6785-5p
- hsa-miR-6786-3p
- hsa-miR-6799-5p
- hsa-miR-6883-5p
- hsa-miR-7106-5p
- hsa-miR-7851-3p
